Organism: Homo sapiens
Source: Probes & Drugs

Targets (9):
- ATG4B (autophagy related 4B cysteine peptidase): biochemical pActivity 8.3
- GSK3A (glycogen synthase kinase 3 alpha): biochemical pActivity 7.35
- GSK3B (glycogen synthase kinase 3 beta): biochemical pActivity 7.62
- HCK (HCK proto-oncogene, Src family tyrosine kinase): biochemical pActivity 8.3
- HTR2A (5-hydroxytryptamine receptor 2A): biochemical pActivity 8.46
- MAPK12 (mitogen-activated protein kinase 12): biochemical pActivity 6.46
- MAPK14 (mitogen-activated protein kinase 14): biochemical pActivity 7.92
- SRC (SRC proto-oncogene, non-receptor tyrosine kinase): biochemical pActivity 8.3
- SYK (spleen associated tyrosine kinase): biochemical pActivity 7.38

Compound: US8933228, Ref 2
